# bounding membrane of organelle

Organism: Sus scrofa
Source: Gene Ontology annotations
Aspect: cellular component
Further genes annotated only to more specific terms: 1441
Evidence codes: IEA electronic annotation

The lipid bilayer that forms the outer-most layer of an organelle.

Genes annotated directly: located in, IEA (25):
RAP2B, ATP6AP2, DHRS7C, ATP6V0C, VTI1A, ATP6AP1L, STX5, RAP2C, ATP6AP1, TYRP1, ATP7A, RAB30, WNT3, NOTCH3, TECPR1, VAMP4, COPG2, RAB7A, APPL2, DHRS7B, CRACR2A, RAP2A, SPPL2A, NOTCH2, RAB44

Identifier: GO:0098588
Parent terms: is a organelle membrane
Child terms with annotated genes: Golgi membrane (429); vacuolar membrane (292); endosome membrane (374); transport vesicle membrane (150); Golgi-associated vesicle membrane (44); coated vesicle membrane (99); endocytic vesicle membrane (65); secretory granule membrane (68); rough endoplasmic reticulum membrane (42); smooth endoplasmic reticulum membrane (7); platelet dense tubular network membrane (1); microbody membrane (37); organelle outer membrane (189); sarcoplasmic reticulum membrane (24); cis-Golgi network membrane (8); endoplasmic reticulum-Golgi intermediate compartment membrane (25); ciliary membrane (58); pigment granule membrane (18); omegasome membrane (3)
